# ZSCAN21 (zinc finger and SCAN domain containing 21)

Organism: Homo sapiens
Source: ChEA3 tissue library, endocrine glands
Content: genes co-expressed with the factor in samples of this tissue

Co-expressed genes (300):
ZNF700, SDCBP, RSPO3, SRPK2, ZNF627, ZNF385B, PCSK1, MAGEA1, MAGEA12, OTOGL, MTPN, ZNF625-ZNF20, GPNMB, TRIM9, LAMP2, RP11-39C10.1, MDFIC, TET1P1, ZNF887P, MAGEC2, MAGEA9B, ARRDC4, CDKN2AIP, ZNF136, RBL1,
EXT2, ZNF433, SUCLA2P2, LBP, OBP2A, YWHAG, EGFL6, ZNF155, KLHDC10, PRPF39, TPST1, B3GNT2, RCOR1, CBFB, HS3ST2, MYH13, ZNF282, SEPTIN7P6, MCM7, SOCS4, ZNF146, RHOQP1, KLF10, RP11-1070B7.2, INTS4P2,
GNAT3, PAGE2, DBF4P1, KCNG3, ATP6V1A, RPS6KC1, RRAGD, AP1S2, TXNDC16, HACD2, GNG12, RP11-272L13.4, MKLN1, C4orf46, BBS7, NAMPTP1, AC073091.2, ACSL4, CD70, FANCB, VMA21, RP3-407E4.4, ZNF398, SAR1A, NCR3LG1,
RRN3, IL23R, CFHR3, ZNF530, ZNF441, RP11-30H9.1, RP11-959I15.1, SHOX2, ZNF410, CYCS, CAP1, NUP58, KRT18P54, NUP62CL, KRT12, SGPP1, IFRD1, RAB8B, CSAG1, RP11-259G18.2, RP4-814D15.1, ZBTB17, YES1, COPS3, FERMT2,
NAMPT, EZH2, DSCR4, ISL2, TWSG1, GRPEL2, AMD1, PTGS2, CEND1, HDX, DSCR8, H4C14, ZNF350, RP11-330M2.4, H2AC15, SLC6A8, ZNF138, PCDH10, RP11-507K12.1, SPIRE1, HBS1L, CDC42, ZNF473, RFC3, ARL5B,
ZNF680P1, GOLT1B, ARFIP1, RNF17, ZNF367, OCRL, TRIM62, SOS2, PTAR1, CASP3, HMGB1P14, DTL, ATG4A, BAZ1B, ZBTB34, DYRK3, TAF9, CDK2, ZBTB11, CRYZP1, ZNF44, TSPAN8, ALKBH1, VCPKMT, PRL,
MAGEA2B, RHEB, RBM24, PI4K2A, DONSON, TICRR, HAPLN1, NAP1L5, RP11-673E1.3, SLC19A2, AC004980.10, HRK, ARRDC3, VCX3A, RPSAP13, AHR, TYW1B, CXCL2, GLRB, CCNE2, MCU, HDGFL1, MARCKS, M6PR, DDX20,
PNP, EIF4EP1, SLC2A8, REPIN1, MASTL, HNRNPA1P29, LCORL, IER3IP1, RP11-335E8.1, H2AC16, CDK6, GPR3, RPL21P121, LIG4, ZBTB10, CENPQ, CTD-2561J22.2, SLC39A14, AKAP9, CXADR, ODC1, FSTL5, THAP12P3, VAPA, ZBTB49,
ZBTB21, RALGAPA1P1, FAM111B, AC004951.5, EXOG, TRIM24, UMAD1, FAP, PPP1R3C, DNAJB9, HTRA2, MORC1, HNRNPCP7, BET1, ELOVL7, GCNT1P2, TMEM50A, XRCC3, ZNF484, DZIP1L, SLC25A17, EIF4H, ZNF394, VDAC1P12, CAPZA2,
YWHAZ, ONECUT2, RPS6KA3, TMEM38B, ARF1P3, RAB9BP1, ATAD2, H4C4, OR2L1P, NUFIP2, WNT16, SRP54, CHD8, CTD-2269E23.2, RP11-403B2.10, HBP1, ZNF184, NFYA, MAK16, SPRTN, GORAB, RABGEF1, KCTD7, NF1P4, NT5C3A,
STRIP2, RP1-106C24.1, MAD2L2, CLDND1, GS1-124K5.12, CDC25A, AC023128.2, RPL7L1P3, ARL13B, ATP6V1B2, CELF1, ZNF420, C10orf90, EREG, CTBP2P8, CPD, C5orf34, TOP3A, NDUFB8P1, MTND4P32, HEPACAM2, C1GALT1, RAD17P2, LTN1, PWWP2A,
USPL1, MRPS18BP2, TFRC, SLF1, PANK3, AFG2B, HCFC2, RPL23AP30, RP11-560A7.1, PVR, ELL, E2F1, BAG4, FUBP1, NUP205, ARL8B, AC004980.7, KRTAP19-1, PSEN1, C2orf69, RP11-272L13.2, ZKSCAN8, TMEM196, KHDRBS3, UBE2H
